cellular response to cortisol stimulus
Sus scrofa, Gene Ontology annotations

Any process that results in a change in state or activity of a cell (in terms of movement, secretion, enzyme production, gene expression, etc.) as a result of a cortisol stimulus. Cortisol is the major natural glucocorticoid synthesized in the zona fasciculata of the adrenal cortex; it affects the metabolism of glucose, protein, and fats and has appreciable mineralocorticoid activity. It also regulates the immune system and affects many other functions.

Identifier: GO:0071387
Synonyms: cellular response to hydrocortisone stimulus
Parent terms: is a response to cortisol; is a cellular response to glucocorticoid stimulus; is a cellular response to alcohol; is a cellular response to ketone
Aspect: biological process
Evidence codes: IEA electronic annotation; ISS sequence or structural similarity

Genes annotated directly (1):
- KLF9 (KLF transcription factor 9): involved in, IEA; ISS
